Organism: Caenorhabditis elegans
Source: Alliance of Genome Resources curated wild-type expression

Genes expressed here (5):
- egl-18 (Putative transcription factor egl-18): (Nematoda Life Stage, in situ reporter) PMID:11532911
- elt-6 (Transcription factor elt-6): (Nematoda Life Stage, in situ reporter) PMID:11532911
- hlh-2 (Helix-loop-helix protein hlh-2): (Nematoda Life Stage, immunohistochemistry) PMID:9187144
- pes-1 (Forkhead box protein pes-1): (Nematoda Life Stage, in situ reporter) PMID:8162851
- pha-4 (Defective pharyngeal development protein 4): (Nematoda Life Stage, immunohistochemistry) PMID:9649499

Structure: ABalpaaa
embryonic cell
Identifier: WBbt:0006557
Parent terms: is a embryonic cell
